GO term: sphingosine kinase activity
Species: Saccharomyces cerevisiae S288C
Database: Gene Ontology annotations
Description: Catalysis of the reaction: a sphingoid base + ATP = a sphingoid 1-phosphate + ADP + H+.
Identifier: GO:0008481
Parent terms: is a lipid kinase activity; is a phosphotransferase activity, alcohol group as acceptor
Aspect: molecular function
Evidence codes: IBA biological aspect of ancestor; IDA direct assay; IEA electronic annotation; RCA reviewed computational analysis

Genes annotated directly (2):
- LCB4 (sphinganine kinase LCB4): enables, IDA PMID:9677363; IEA; IBA; RCA (part of sphingolipid biosynthetic process; occurs in cytosol; has input ATP(4-); has input sphinganine(1+); has output hydron); 1 more
- LCB5 (sphinganine kinase LCB5): enables, IDA PMID:9677363; IEA; IBA; RCA (part of sphingolipid biosynthetic process; occurs in cytosol; has input ATP(4-); has input sphinganine(1+); has output hydron); 1 more
